# DG(22:5(4Z,7Z,10Z,13Z,16Z)/22:4(7Z,10Z,13Z,16Z)/0:0)

Organism: Homo sapiens
Source: Harmonizome dataset HMDB Metabolites of Enzymes
Set type: metabolite
Association: protein-metabolite associations by manual literature curation
Measurement: association by literature curation

Genes (120):
- AGK (acylglycerol kinase)
- AKAP13 (A-kinase anchoring protein 13)
- ARAF (A-Raf proto-oncogene, serine/threonine kinase)
- ARHGAP29 (Rho GTPase activating protein 29)
- ARHGAP45 (Rho GTPase activating protein 45)
- ARHGEF2 (Rho/Rac guanine nucleotide exchange factor 2)
- ARHGEF28 (Rho guanine nucleotide exchange factor 28)
- AWAT1 (acyl-CoA wax alcohol acyltransferase 1)
- AWAT2 (acyl-CoA wax alcohol acyltransferase 2)
- BRAF (B-Raf proto-oncogene, serine/threonine kinase)
- CDC42BPA (CDC42 binding protein kinase alpha)
- CDC42BPB (CDC42 binding protein kinase beta)
- CDC42BPG (CDC42 binding protein kinase gamma)
- CDIPT (CDP-diacylglycerol--inositol 3-phosphatidyltransferase)
- CDS1 (CDP-diacylglycerol synthase 1)
- CDS2 (CDP-diacylglycerol synthase 2)
- CEL (carboxyl ester lipase)
- CHN1 (chimerin 1)
- CHN2 (chimerin 2)
- CHPT1 (choline phosphotransferase 1)
- CIT (citron rho-interacting serine/threonine kinase)
- DAGLA (diacylglycerol lipase alpha)
- DAGLB (diacylglycerol lipase beta)
- DEF8 (differentially expressed in FDCP 8 homolog)
- DGAT1 (diacylglycerol O-acyltransferase 1)
- DGAT2 (diacylglycerol O-acyltransferase 2)
- DGAT2L6 (diacylglycerol O-acyltransferase 2 like 6)
- DGKA (diacylglycerol kinase alpha)
- DGKB (diacylglycerol kinase beta)
- DGKD (diacylglycerol kinase delta)
- DGKE (diacylglycerol kinase epsilon)
- DGKG (diacylglycerol kinase gamma)
- DGKH (diacylglycerol kinase eta)
- DGKI (diacylglycerol kinase iota)
- DGKK (diacylglycerol kinase kappa)
- DGKQ (diacylglycerol kinase theta)
- DGKZ (diacylglycerol kinase zeta)
- GAL3ST1 (galactose-3-O-sulfotransferase 1)
- GMIP (GEM interacting protein)
- KSR1 (kinase suppressor of ras 1)
- KSR2 (kinase suppressor of ras 2)
- LIPC (lipase C, hepatic type)
- LIPE (lipase E, hormone sensitive type)
- LIPF (lipase F, gastric type)
- LIPG (lipase G, endothelial type)
- LPL (lipoprotein lipase)
- MOGAT1 (monoacylglycerol O-acyltransferase 1)
- MOGAT2 (monoacylglycerol O-acyltransferase 2)
- MOGAT3 (monoacylglycerol O-acyltransferase 3)
- MYO9A (myosin IXA)
- MYO9B (myosin IXB)
- PCYT1A (phosphate cytidylyltransferase 1A, choline)
- PDZD8 (PDZ domain containing 8)
- PGS1 (phosphatidylglycerophosphate synthase 1)
- PITPNM1 (phosphatidylinositol transfer protein membrane associated 1)
- PLCB1 (phospholipase C beta 1)
- PLCB2 (phospholipase C beta 2)
- PLCB3 (phospholipase C beta 3)
- PLCB4 (phospholipase C beta 4)
- PLCD1 (phospholipase C delta 1)
- PLCD3 (phospholipase C delta 3)
- PLCD4 (phospholipase C delta 4)
- PLCE1 (phospholipase C epsilon 1)
- PLCG1 (phospholipase C gamma 1)
- PLCG2 (phospholipase C gamma 2)
- PLCH1 (phospholipase C eta 1)
- PLCH2 (phospholipase C eta 2)
- PLCZ1 (phospholipase C zeta 1)
- PLEKHM1 (pleckstrin homology and RUN domain containing M1)
- PLEKHM1P1 (pleckstrin homology and RUN domain containing M1 pseudogene 1)
- PLEKHM3 (pleckstrin homology domain containing M3)
- PLPP1 (phospholipid phosphatase 1)
- PLPP2 (phospholipid phosphatase 2)
- PLPP3 (phospholipid phosphatase 3)
- PNLIP (pancreatic lipase)
- PNLIPRP1 (pancreatic lipase related protein 1)
- PNLIPRP2 (pancreatic lipase related protein 2 (gene/pseudogene))
- PNLIPRP3 (pancreatic lipase related protein 3)
- PNPLA2 (patatin like domain 2, triacylglycerol lipase)
- PNPLA3 (patatin like domain 3, 1-acylglycerol-3-phosphate O-acyltransferase)
- PNPLA4 (patatin like domain 4, phospholipase and triacylglycerol lipase)
- PRKCA (protein kinase C alpha)
- PRKCB (protein kinase C beta)
- PRKCD (protein kinase C delta)
- PRKCE (protein kinase C epsilon)
- PRKCG (protein kinase C gamma)
- PRKCH (protein kinase C eta)
- PRKCI (protein kinase C iota)
- PRKCQ (protein kinase C theta)
- PRKCZ (protein kinase C zeta)
- PRKD1 (protein kinase D1)
- PRKD2 (protein kinase D2)
- PRKD3 (protein kinase D3)
- RACGAP1 (Rac GTPase activating protein 1)
- RAF1 (Raf-1 proto-oncogene, serine/threonine kinase)
- RAPGEF2 (Rap guanine nucleotide exchange factor 2)
- RASGRP1 (RAS guanyl releasing protein 1)
- RASGRP2 (RAS guanyl releasing protein 2)
- RASGRP3 (RAS guanyl releasing protein 3)
- RASGRP4 (RAS guanyl releasing protein 4)
- RASSF1 (Ras association domain family member 1)
- RASSF5 (Ras association domain family member 5)
- ROCK1 (Rho associated coiled-coil containing protein kinase 1)
- ROCK2 (Rho associated coiled-coil containing protein kinase 2)
- SGMS1 (sphingomyelin synthase 1)
- SGMS2 (sphingomyelin synthase 2)
- SNTG1 (syntrophin gamma 1)
- STAC (SH3 and cysteine rich domain)
- STAC2 (SH3 and cysteine rich domain 2)
- STAC3 (SH3 and cysteine rich domain 3)
- TNS2 (tensin 2)
- TRPC3 (transient receptor potential cation channel subfamily C member 3)
- TRPC6 (transient receptor potential cation channel subfamily C member 6)
- TRPC7 (transient receptor potential cation channel subfamily C member 7)
- UNC13A (unc-13 homolog A)
- UNC13B (unc-13 homolog B)
- UNC13C (unc-13 homolog C)
- VAV1 (vav guanine nucleotide exchange factor 1)
- VAV2 (vav guanine nucleotide exchange factor 2)
- VAV3 (vav guanine nucleotide exchange factor 3)

Link: http://www.hmdb.ca/metabolites/HMDB07727
